# FAM170A (family with sequence similarity 170 member A)

Organism: Homo sapiens
Source: ChEA3 tissue library, osteoblast
Content: genes co-expressed with the factor in samples of this tissue

Co-expressed genes (300):
SDR42E1P4, RP4-595K12.2, RP11-400K9.2, TKTL2, RP11-708L7.9, RP11-697G4.4, IGKV1OR9-2, RP11-159K7.1, GRIA2, RP11-345J4.6, OR2AO1P, RP11-506B6.5, FAR1P1, MTCO3P4, MTND4P4, RP11-101P17.14, SMC4P1, WBP1LP4, RP11-290D2.5, RP11-440G2.2, RP1-21O18.3, AGR3, CST13P, GNG5B, EXOC7P1,
RP11-857B24.3, ALB, AK6P2, IGHV3OR16-11, MTND4P28, RAC1P6, RP11-797H7.6, SMCO4P1, AC008834.2, CST9LP2, RNASEH2CP1, AC123900.2, GLOD5, RP11-193F5.4, IGLV9-49, EEF1B2P6, RP11-1021O19.2, ABITRAMP1, CA10, RP11-652G5.1, PSMA6P2, RP11-161N3.3, TET1P1, AC007253.1, OR51S1,
RP11-196I18.2, KRT28, RP11-30H9.1, RP11-483E23.4, OR4C4P, RP11-366M4.18, RP11-366M4.6, PFN1P12, SAPCD2P4, AC005522.6, RP1-137F1.3, RPL21P1, OR4F16, OR4F29, RPL7AP3, RP11-166N6.3, RP11-885L14.1, SULT1D1P, CYP26A1, NUS1P3, AGAP7P, RP1-172H20.4, SLC39A12, HTR1A, RP5-850E9.3,
OR51B8P, RP11-707O23.5, RPL31P59, TRAV8-5, OR51B4, RP11-334E6.2, CTD-2510F5.6, AC018641.7, RP11-40F6.1, PPP1R2P4, RP11-10D7.5, COPS8P3, GS1-257G1.1, CTD-2616J11.15, RP5-1033K19.2, CACYBPP2, RP11-281O15.5, RP11-407N17.3, RP11-170L3.5, RNF10P1, CPNE4, CH17-262O2.2, ITGA8, KRTAP5-5, RBM11,
AC111200.7, DLEC1P1, CFAP161, TWF1P1, TMSB4XP8, RP1-90J20.10, RP11-344N17.11, RP11-781M16.1, RP11-815D16.1, TSPY12P, TMED7-TICAM2, RUNDC3B, LSP1P2, MTND4P14, HMGB1P36, RP1-53C18.3, AC006499.3, BRAFP1, GIMAP7, RP11-90H3.2, AC073109.2, RP11-553D4.2, SDHCP1, OSTCP5, RPS26P35,
MTCO3P12, MAGEB3, RP11-588D3.1, OR7E158P, CTB-147N14.4, BRCC3P1, RPL39P3, AC136612.1, RP11-536C10.17, AC073264.6, MMP8, TAAR1, RBM17P1, GSTM2P1, GBA3, TRGVB, AC073415.2, RP5-837O21.2, RP11-1018J11.1, OR1R1, TRIM60P19, LA16C-60G3.8, HNRNPA1P46, RP4-717I23.2, TACC1P1,
AC034198.7, KRT17P3, RP3-465N24.5, RP11-506K19.1, TBC1D3P1, RHOQP3, RP11-536P16.5, NOL4, GSTA7P, FAM166AP6, RPL21P110, SPATA2P1, VBP1, BTF3L4P1, RP11-404P21.9, XIAP, VN1R93P, RP11-756P10.7, RPS7P5, RP11-159H10.1, CTD-2514C3.1, DUX4L51, RP11-713P14.1, MTM1, TRMT112P6,
HMGN1P38, RP11-12A20.13, ISX, RAC1P9, RTN1, RP11-452K20.1, DPPA3, XK, RP11-1094M14.7, OR6J1, RP11-476I15.5, RP11-429A20.2, CXorf58, RP11-224P11.1, AC004870.5, CMTM1, RP11-1221G12.2, LIPJ, PSMA8, MYO5BP1, RP11-548K12.8, CYCSP29, MTND6P32, PRAMEF34P, INKA2,
DDC, RP11-440J4.2, CTC-451A6.5, RP5-874C20.7, GAPDHP2, PPP4R3C, VAV3, AC017028.1, RP1-134O19.3, SLC25A20, UQCRC2P1, KIF25, GAPDHP41, RP11-373N22.4, RP11-46H11.2, OR51I2, CHTF8P1, USP9YP21, ZNF77, RP11-702F3.2, GCNT1P4, FBXO16, RP3-495O10.1, FABP7P1, ZNF859P,
CSTP2, TINAG, F2, CALR4P, MYOZ2, EPPIN-WFDC6, AC016831.3, AC004837.3, PTGER4P2, CTD-2545M3.6, RP11-755J8.1, UBE2V1P2, HSPE1P19, HSFY2, VDAC2P1, RP11-15J10.1, GOLGA8F, UBTFL6, RP13-254B10.1, SNRPFP4, VMO1, SAPCD2, MBD3L2, MECP2, RP11-497H16.8,
CXCL17, AC003958.1, KRT41P, RP11-295H24.3, RP1-96H9.5, MAMLD1, ESRRAP1, HDAC1P1, RP11-77I22.4, GBP5, AC079807.1, BRCC3, RP11-241F15.5, SLC10A3, PHF2P2, TUBB8P9, R3HDM2P1, DDX43P1, HNRNPA1P1, RP11-423F24.3, WFDC10B, MTND6P5, RP11-290O12.1, TBC1D3G, AC002310.17,
RP11-578F21.9, CTD-2116N17.1, DASS-23B5.1, MTCO2P11, LTF, NKG7, RP11-366M4.8, OLR1, RPL34P21, ANP32D, BCAP31, AC006133.7, AC110754.3, AC124944.4, AE000661.36, ATP5MC1P8, CCND2P1, CTD-2533K21.3, EI24P4, FAM27E4, GPRC6A, HLFP1, IFNA7, IGKV2D-14, IGLJ2
